ascospore formation
Candidozyma auris, Gene Ontology annotations

The process in which cells that are products of meiosis acquire the specialized features of ascospores. Ascospores are generally found in clusters of four or eight spores within a single mother cell, the ascus, and are characteristic of the ascomycete fungi (phylum Ascomycota).

Identifier: GO:0030437
Synonyms: ascospore biosynthesis
Parent terms: is a reproductive process in single-celled organism; is a sexual sporulation resulting in formation of a cellular spore; is a cell development; is a meiotic cell cycle process
Child terms with annotated genes: ascospore-type prospore assembly (11); ascospore wall biogenesis (2)
Aspect: biological process
Evidence codes: IEA electronic annotation

Genes annotated directly: acts upstream of or within, IEA (6):
B9J08_002977 B9J08_002401 B9J08_000695 B9J08_002876 B9J08_001695 B9J08_004691

Further genes annotated to more specific terms (9):
B9J08_000444 B9J08_000485 B9J08_000529 B9J08_000614 B9J08_003765 B9J08_004240 B9J08_004948 CDC10 PGA4
